# Calmodulin induced events

Organism: Rattus norvegicus
Source: Reactome, Enrichment Map gene sets
Note: members projected from human orthologs

Genes (26):
Grk2 Prkacb Adcy2 Camkk2 Camk4 Adcy7 Adcy1 Pde1c Pde1a Pde1b Prkca Prkar1a Prkar1b Adcy6 Adcy8 Calm3 Adcy9 Adcy4 Prkar2a Prkar2b Adcy3 Prkaca Adcy5 Prkcd Camkk1
Prkcg

Identifier: R-RNO-111933.1
